Organism: Dictyostelium discoideum
Source: Gene Ontology annotations
Aspect: molecular function
Evidence codes: IBA biological aspect of ancestor

Genes annotated directly (1):
- DDB_G0276221 (hypothetical protein): enables, IBA

GO term: retromer complex binding
Binding to a retromer complex.
Identifier: GO:1905394
Parent terms: is a protein-containing complex binding
